Yellow nail syndrome
Homo sapiens, Enrichr library Rare Diseases AutoRIF Gene Lists

Set type: genes associated with a disease
Resource: https://amp.pharm.mssm.edu/geneshot/

Genes (24):
- SOX18 (SRY-box transcription factor 18)
- NODAL (nodal growth differentiation factor)
- MOK (MOK protein kinase)
- ADA (adenosine deaminase)
- NSDHL (NAD(P) dependent 3-beta-hydroxysteroid dehydrogenase NSDHL)
- BAD (BCL2 associated agonist of cell death)
- TNF (tumor necrosis factor)
- KL (klotho)
- GJA1 (gap junction protein alpha 1)
- HP (haptoglobin)
- GIP (gastric inhibitory polypeptide)
- REN (renin)
- NMS (neuromedin S)
- KY (kyphoscoliosis peptidase)
- FH (fumarate hydratase)
- LAT (linker for activation of T cells)
- FOXC2 (forkhead box C2)
- LEF1 (lymphoid enhancer binding factor 1)
- CD4 (CD4 molecule)
- PALM (paralemmin)
- SRI (sorcin)
- MAL (mal, T cell differentiation protein (MAL blood group))
- GLA (galactosidase alpha)
- IDE (insulin degrading enzyme)
